microRNA set: positive regulation of interferon-alpha production (GO:0032727)
Species: Homo sapiens
Database: miEAA, GO Annotations indirect mature

microRNAs (336):
hsa-miR-588, hsa-miR-891a-3p, hsa-miR-483-5p, hsa-miR-1228-3p, hsa-miR-4512, hsa-miR-627-3p, hsa-miR-3191-5p, hsa-miR-454-3p, hsa-miR-4439, hsa-miR-455-5p, hsa-miR-519b-3p, hsa-miR-3123, hsa-miR-3915, hsa-let-7c-3p, hsa-miR-548c-3p, hsa-miR-7844-5p, hsa-miR-1307-3p, hsa-miR-214-3p, hsa-miR-3605-5p, hsa-miR-520h, hsa-miR-512-3p, hsa-miR-505-5p, hsa-miR-624-3p, hsa-miR-93-3p, hsa-miR-99a-5p,
hsa-miR-1178-5p, hsa-miR-4304, hsa-miR-8067, hsa-miR-519c-3p, hsa-miR-548aw, hsa-miR-4689, hsa-miR-301a-3p, hsa-miR-331-3p, hsa-miR-193b-5p, hsa-miR-651-5p, hsa-miR-4684-5p, hsa-miR-200c-3p, hsa-miR-548f-3p, hsa-miR-193a-5p, hsa-miR-337-3p, hsa-miR-6776-3p, hsa-miR-1234-3p, hsa-miR-199a-5p, hsa-miR-6778-3p, hsa-miR-4742-3p, hsa-miR-342-3p, hsa-miR-1224-5p, hsa-miR-1185-1-3p, hsa-miR-4653-5p, hsa-miR-4676-5p,
hsa-let-7c-5p, hsa-miR-421, hsa-miR-520g-3p, hsa-miR-140-5p, hsa-miR-5585-5p, hsa-miR-365b-3p, hsa-miR-500a-5p, hsa-miR-653-5p, hsa-miR-200b-3p, hsa-miR-543, hsa-miR-3198, hsa-miR-3167, hsa-miR-365a-3p, hsa-miR-548n, hsa-miR-335-5p, hsa-miR-4726-3p, hsa-miR-548p, hsa-miR-199b-5p, hsa-miR-1304-3p, hsa-miR-95-5p, hsa-miR-5702, hsa-miR-181b-5p, hsa-miR-4309, hsa-miR-3679-5p, hsa-miR-3613-3p,
hsa-miR-215-5p, hsa-miR-6792-5p, hsa-miR-6504-3p, hsa-miR-124-3p, hsa-miR-5003-3p, hsa-miR-363-3p, hsa-miR-3136-5p, hsa-miR-218-5p, hsa-miR-4435, hsa-miR-5680, hsa-miR-4513, hsa-miR-6771-3p, hsa-miR-8066, hsa-miR-4797-5p, hsa-miR-186-5p, hsa-miR-630, hsa-miR-324-5p, hsa-miR-520d-3p, hsa-miR-548e-5p, hsa-miR-4524b-5p, hsa-miR-4698, hsa-miR-3652, hsa-miR-302e, hsa-miR-26b-5p, hsa-miR-4262,
hsa-miR-181c-5p, hsa-miR-431-5p, hsa-miR-520a-3p, hsa-miR-1257, hsa-miR-5693, hsa-miR-1251-3p, hsa-miR-15a-5p, hsa-miR-410-3p, hsa-miR-8087, hsa-miR-302f, hsa-miR-301b-5p, hsa-miR-1185-2-3p, hsa-miR-6741-3p, hsa-miR-586, hsa-miR-497-5p, hsa-miR-302b-3p, hsa-miR-629-3p, hsa-miR-150-5p, hsa-let-7f-2-3p, hsa-miR-25-3p, hsa-miR-1249-5p, hsa-miR-4680-3p, hsa-miR-548x-5p, hsa-miR-6077, hsa-miR-374c-5p,
hsa-miR-3919, hsa-miR-619-5p, hsa-miR-1304-5p, hsa-miR-4427, hsa-miR-6838-5p, hsa-miR-526b-3p, hsa-miR-149-5p, hsa-miR-3662, hsa-miR-146a-5p, hsa-miR-145-5p, hsa-miR-192-5p, hsa-miR-129-5p, hsa-miR-4272, hsa-miR-4282, hsa-miR-1289, hsa-miR-5582-3p, hsa-miR-646, hsa-miR-520c-3p, hsa-miR-106b-5p, hsa-miR-219b-3p, hsa-let-7i-5p, hsa-miR-6855-3p, hsa-miR-503-5p, hsa-miR-186-3p, hsa-miR-190a-3p,
hsa-miR-301b-3p, hsa-miR-6506-5p, hsa-miR-548aj-5p, hsa-miR-181a-5p, hsa-miR-106a-3p, hsa-miR-548e-3p, hsa-miR-596, hsa-miR-4693-5p, hsa-miR-3620-3p, hsa-miR-6825-5p, hsa-miR-450a-5p, hsa-miR-526b-5p, hsa-miR-23a-3p, hsa-miR-106a-5p, hsa-miR-6516-3p, hsa-miR-203b-3p, hsa-miR-181d-5p, hsa-miR-548l, hsa-miR-202-5p, hsa-miR-3671, hsa-miR-302c-3p, hsa-miR-19b-3p, hsa-miR-3658, hsa-miR-3187-3p, hsa-miR-4284,
hsa-miR-744-3p, hsa-miR-6797-5p, hsa-miR-4659b-3p, hsa-miR-7159-5p, hsa-miR-5187-3p, hsa-miR-3675-3p, hsa-miR-130b-3p, hsa-miR-6858-5p, hsa-miR-1468-3p, hsa-miR-6875-3p, hsa-miR-655-3p, hsa-miR-4294, hsa-miR-4279, hsa-miR-424-5p, hsa-miR-1324, hsa-miR-4430, hsa-miR-548g-3p, hsa-miR-4659a-3p, hsa-miR-3153, hsa-miR-3617-5p, hsa-miR-155-5p, hsa-miR-5580-3p, hsa-miR-130a-3p, hsa-miR-4440, hsa-miR-452-5p,
hsa-miR-134-5p, hsa-miR-6747-3p, hsa-miR-98-5p, hsa-miR-15b-5p, hsa-miR-1185-5p, hsa-miR-3674, hsa-miR-891b, hsa-miR-5589-5p, hsa-miR-548at-5p, hsa-let-7a-5p, hsa-miR-5579-5p, hsa-miR-3135b, hsa-miR-3118, hsa-miR-1227-3p, hsa-miR-137-3p, hsa-miR-197-3p, hsa-miR-6733-5p, hsa-miR-6739-5p, hsa-miR-4423-5p, hsa-miR-29b-3p, hsa-miR-5089-5p, hsa-miR-22-3p, hsa-miR-641, hsa-miR-4786-5p, hsa-miR-4731-5p,
hsa-miR-6089, hsa-miR-3115, hsa-miR-5008-5p, hsa-miR-6890-3p, hsa-miR-92a-3p, hsa-miR-221-3p, hsa-miR-762, hsa-miR-373-3p, hsa-miR-20a-5p, hsa-miR-4496, hsa-miR-10b-5p, hsa-miR-3133, hsa-miR-6857-3p, hsa-miR-3666, hsa-miR-302d-3p, hsa-miR-7107-5p, hsa-miR-4738-3p, hsa-miR-6883-5p, hsa-miR-1303, hsa-miR-7-5p, hsa-miR-744-5p, hsa-miR-6865-3p, hsa-miR-498-5p, hsa-miR-32-5p, hsa-miR-548s,
hsa-miR-6508-5p, hsa-miR-198, hsa-miR-6513-3p, hsa-miR-23b-3p, hsa-miR-3921, hsa-miR-6858-3p, hsa-miR-4465, hsa-miR-6802-3p, hsa-miR-519a-3p, hsa-miR-575, hsa-miR-6832-5p, hsa-miR-548f-5p, hsa-miR-335-3p, hsa-miR-34a-5p, hsa-miR-3163, hsa-miR-5584-5p, hsa-miR-548a-3p, hsa-miR-20b-5p, hsa-miR-93-5p, hsa-miR-195-5p, hsa-miR-6785-5p, hsa-miR-545-3p, hsa-miR-505-3p, hsa-miR-1183, hsa-miR-92b-3p,
hsa-miR-3667-5p, hsa-miR-501-5p, hsa-miR-203a-3p, hsa-miR-1-3p, hsa-miR-146b-5p, hsa-miR-17-5p, hsa-miR-4325, hsa-miR-4694-3p, hsa-miR-758-3p, hsa-miR-583, hsa-let-7b-5p, hsa-miR-876-5p, hsa-miR-125b-5p, hsa-miR-429, hsa-miR-4728-5p, hsa-miR-302a-3p, hsa-miR-4724-5p, hsa-miR-16-5p, hsa-miR-433-5p, hsa-miR-548ar-3p, hsa-miR-605-5p, hsa-miR-7703, hsa-miR-4999-3p, hsa-miR-130b-5p, hsa-miR-149-3p,
hsa-miR-216b-3p, hsa-miR-5011-5p, hsa-miR-4524a-5p, hsa-miR-942-5p, hsa-miR-5571-5p, hsa-miR-6501-5p, hsa-miR-519d-3p, hsa-miR-181b-2-3p, hsa-miR-301a-5p, hsa-miR-4295, hsa-miR-30a-5p, hsa-miR-548g-5p, hsa-miR-1182, hsa-miR-372-3p, hsa-miR-4755-3p, hsa-miR-219a-2-3p, hsa-miR-10a-5p, hsa-miR-4662a-5p, hsa-miR-19a-3p, hsa-miR-7112-5p, hsa-miR-146a-3p, hsa-miR-4695-5p, hsa-miR-21-5p, hsa-miR-615-3p, hsa-miR-26a-5p,
hsa-miR-367-3p, hsa-miR-653-3p, hsa-miR-520e-3p, hsa-miR-7158-3p, hsa-miR-520b-3p, hsa-miR-548az-3p, hsa-miR-1277-5p, hsa-miR-5009-3p, hsa-miR-1297, hsa-miR-223-3p, hsa-miR-4772-3p
